Organism: Pseudomonas aeruginosa PAO1
Source: Gene Ontology annotations
Aspect: biological process
Evidence codes: IEA electronic annotation

Genes annotated directly (1):
- PA1125 (NAD-dependent protein deacylase): involved in, IEA

Further genes annotated to more specific terms (6):
PA0799, PA3774, aphA, PA3308, bexR, PA0321

GO term: chromatin remodeling
A dynamic process of chromatin reorganization resulting in changes to chromatin structure. These changes allow DNA metabolic processes such as transcriptional regulation, DNA recombination, DNA repair, and DNA replication.
Identifier: GO:0006338
Synonyms: chromatin modeling; chromatin modelling; chromatin remodelling
Parent terms: is a chromatin organization
Child terms with annotated genes: epigenetic regulation of gene expression (6)
